Compound: T-1032
Species: Homo sapiens
Database: Probes & Drugs

Targets (8):
- CYP2C19 (cytochrome P450 family 2 subfamily C member 19): biochemical pActivity 5.0
- CYP2C9 (cytochrome P450 family 2 subfamily C member 9): biochemical pActivity 5.4
- NFKB1 (nuclear factor kappa B subunit 1): biochemical pActivity 5.5
- MAPK1 (mitogen-activated protein kinase 1): biochemical pActivity 4.9
- ALOX12 (arachidonate 12-lipoxygenase, 12S type): biochemical pActivity 4.8
- TSHR (thyroid stimulating hormone receptor): biochemical pActivity 4.7
- PDE5A (phosphodiesterase 5A): biochemical pActivity 9.0
- CYP3A4 (cytochrome P450 family 3 subfamily A member 4): biochemical pActivity 6.4
